Term: familial cold autoinflammatory syndrome 3
Species: Homo sapiens
Database: DISEASES (Jensen lab), knowledge channel; confidence from 1 to 5
Description: A familial cold autoinflammatory syndrome characterized by autosomal dominant inheritance of development of cutaneous urticaria, erythema and pruritus in response to cold exposure with. FCAS3 has material basis in heterozygous deletion within the PLCG2 gene on chromosome 16q.
Identifier: DOID:0090064
Synonyms: FACU; familial atypical cold urticaria; FCAS3; phospholipase C gamma 2-associated antibody deficiency and immune dysregulation; PLAID; PLCG2-associated antibody deficiency and immune dysregulation
Parent terms: is a autosomal dominant disease; is a familial cold autoinflammatory syndrome; is a urticaria

Genes annotated directly (1):
- PLCG2 (phospholipase C gamma 2): confidence 5, MedlinePlus
